Gene set: erythrocyte indices
Species: Homo sapiens
Database: Harmonizome dataset GAD Gene-Disease Associations
Description: ERYTHROCYTE size and HEMOGLOBIN content or concentration, usually derived from ERYTHROCYTE COUNT; BLOOD hemoglobin concentration; and HEMATOCRIT. The indices include the mean corpuscular volume (MCV), the mean corpuscular hemoglobin (MCH), and the mean corpuscular hemoglobin concentration (MCHC). (Experimental Factor Ontology, EFO_0004306)
Set type: disease
Association: gene-disease associations curated from genetic association studies
Measurement: genetic association by data aggregation from genome-wide association and other genetic association studies

Genes (60):
- ABO (ABO, alpha 1-3-N-acetylgalactosaminyltransferase and alpha 1-3-galactosyltransferase)
- ALDH2 (aldehyde dehydrogenase 2 family member)
- CCDC102B (coiled-coil domain containing 102B)
- CCND3 (cyclin D3)
- CHAF1A (chromatin assembly factor 1 subunit A)
- CIMAP1B (ciliary microtubule associated protein 1B)
- CTNNA3 (catenin alpha 3)
- DENND4A (DENN domain containing 4A)
- FAM234A (family with sequence similarity 234 member A)
- FIG4 (FIG4 phosphoinositide 5-phosphatase)
- FNBP1L (formin binding protein 1 like)
- FNTB (farnesyltransferase, CAAX box, subunit beta)
- GALNT13 (polypeptide N-acetylgalactosaminyltransferase 13)
- GALNTL6 (polypeptide N-acetylgalactosaminyltransferase like 6)
- GCDH (glutaryl-CoA dehydrogenase)
- HFE (homeostatic iron regulator)
- HHAT (hedgehog acyltransferase)
- HK1 (hexokinase 1)
- HNF1B (HNF1 homeobox B)
- IKZF1 (IKAROS family zinc finger 1)
- ITGBL1 (integrin subunit beta like 1)
- KCMF1 (potassium channel modulatory factor 1)
- KCNH8 (potassium voltage-gated channel subfamily H member 8)
- KCNJ6 (potassium inwardly rectifying channel subfamily J member 6)
- MARCHF8 (membrane associated ring-CH-type finger 8)
- MAX (MYC associated transcriptional regulator X)
- MEGF10 (multiple EGF like domains 10)
- MID1 (midline 1)
- NOVA1 (NOVA alternative splicing regulator 1)
- NOX3 (NADPH oxidase 3)
- NUDCD1 (NudC domain containing 1)
- ODF1 (outer dense fiber of sperm tails 1)
- OR9G1 (olfactory receptor family 9 subfamily G member 1)
- PLXNC1 (plexin C1)
- PRKAG2 (protein kinase AMP-activated non-catalytic subunit gamma 2)
- PRKCE (protein kinase C epsilon)
- PTPRQ (protein tyrosine phosphatase receptor type Q)
- PUS7 (pseudouridine synthase 7)
- RCL1 (RNA terminal phosphate cyclase like 1)
- ROBO2 (roundabout guidance receptor 2)
- SLC12A7 (solute carrier family 12 member 7)
- SLC17A1 (solute carrier family 17 member 1)
- SLC25A37 (solute carrier family 25 member 37)
- SLC39A11 (solute carrier family 39 member 11)
- SPTA1 (spectrin alpha, erythrocytic 1)
- STYXL2 (serine/threonine/tyrosine interacting like 2)
- SYNE1 (spectrin repeat containing nuclear envelope protein 1)
- TENM1 (teneurin transmembrane protein 1)
- TFRC (transferrin receptor)
- THRB (thyroid hormone receptor beta)
- TIMM23 (translocase of inner mitochondrial membrane 23)
- TMEM79 (transmembrane protein 79)
- TMPRSS6 (transmembrane serine protease 6)
- TNRC6B (trinucleotide repeat containing adaptor 6B)
- TYMP (thymidine phosphorylase)
- UBE2L3 (ubiquitin conjugating enzyme E2 L3)
- WWTR1 (WW domain containing transcription regulator 1)
- XPO7 (exportin 7)
- ZFPM2 (zinc finger protein, FOG family member 2)
- ZNF286B (zinc finger protein 286B (pseudogene))
